Organism: Homo sapiens
Source: Enrichr library PFOCR Pathways 2023
Set type: genes read from a pathway figure of a published paper
Resource: https://pfocr.wikipathways.org/

Genes (11):
ADA, AK1, GET3, IGF1, IST1, NCR1, PDK1, PDP1, PTEN, SGK1, SKI

Set: PMC7110753 F3
Study: PMC7110753
